# Rin1

Organism: Mus musculus
Source: miEAA, miRTarBase mature

microRNAs (3):
mmu-miR-674-5p, mmu-miR-3473d, mmu-miR-421-3p
